# mir22

Organism: Homo sapiens
Source: Harmonizome dataset GeneRIF Biological Term Annotations
Set type: biological term
Association: gene-biological term associations from literature-supported statements describing functions of genes
Measurement: association by literature curation

microRNA 22. microRNAs (miRNAs) are short (20-24 nt) non-coding RNAs that are involved in post-transcriptional regulation of gene expression in multicellular organisms by affecting both the stability and translation of mRNAs. miRNAs are transcribed by RNA polymerase II as part of capped and polyadenylated primary transcripts (pri-miRNAs) that can be either protein-coding or non-coding. The primary transcript is cleaved by the Drosha ribonuclease III enzyme to produce an approximately 70-nt stem-loop precursor miRNA (pre-miRNA), which is further cleaved by the cytoplasmic Dicer ribonuclease to generate the mature miRNA and antisense miRNA star (miRNA*) products. The mature miRNA is incorporated into a RNA-induced silencing complex (RISC), which recognizes target mRNAs through imperfect base pairing with the miRNA and most commonly results in translational inhibition or destabilization of the target mRNA. The RefSeq represents the predicted microRNA stem-loop. [provided by RefSeq, Sep 2009] (NCBI Entrez Gene Database, 407004)

Genes (32):
AKT1, BSG, CD151, CDKN1A, ERBB3, EZR, HDAC4, HDAC6, HIF1A, HMGB1, MAX, MIR17, MIR183, MIR200B, MIR20A, MIR22, MIR24-1, MIR34A, MIR375, MIR451A, MMP2, MYC, MYCBP, PTEN, RCOR1,
RGS2, SLC6A2, SP1, TIAM1, TNFAIP8, TP53, WNT1
